Factor: Abd-B (Abdominal B) (part 1 of 2)
Species: Drosophila melanogaster
Database: GTRD 18.06
Method: at least one ChIP-seq meta-cluster of the factor in the promoter, -1000 to +100 bp from the transcription start site

Bound genes (4617):
128up, 14-3-3zeta, 4E-T, a, a10, Abca3, Abcd1, Abcd3, Abi, Abl, abs, Acadvl, Acat1, Acbp1, AcCoAS, Ace, Acf, Ack-like, Acn, ACOX1, Acp95EF, Acph-1, acs, Acsl, Acsx1R,
Acsx2, Act5C, Actbeta, Actn, Actn3, Acyp, Ada, Ada2a, Ada3, Adar, Adat1, Adck5, AdipoR, Adk2, adp, Adss, Aduk, Ae2, Afg3l2, aft, AGBE, ago, AGO1, Agpat2, agt,
AhcyL1, AIF, AIMP2, AIMP3, Aladin, AlaRS-m, Ald1, Aldh, Aldh7A1, Alg-2, Alg1, Alg11, Alg12, Alg13, Alg14, Alg3, Alg7, Alg9, Alp1, Alp12, alph, alpha-Cat, alpha-Catr, alpha-Est1, alpha-Est2,
alpha-Est3, alpha-Man-Ib, alpha-Man-IIa, alpha4GT1, alphaTub84B, Alr, Als2, alt, AMPKalpha, amrt, Amun, ana1, Ance, anne, anox, Anp, AnxB10, AnxB11, aop, Aos1, AOX3, ap, AP-1-2beta, AP-1gamma, AP-2mu,
Apc, APC10, APC4, ApepP, aph-1, apolpp, APP-BP1, Appl, Aprt, apt, Apt1, Aptx, AQP, aralar1, Arc1, Arc42, Arf4, ArfGAP1, ArfGAP3, Arfrp1, Argk1, Arglu1, ArgRS, ArgRS-m, ari-2,
Arl1, Arl2, Arl6IP1, arm, Arms, Arp1, Arp10, Arp5, Arp53D, Arp6, Arp8, Arpc2, Art6, Art7, Art8, Arts, Arv1, arx, Asap, Asator, Asciz, ash1, AsnRS-m, AsnS, asp,
Asph, AspRS, asrij, asRNA:CR43243, asRNA:CR43257, asRNA:CR43425, asRNA:CR43467, asRNA:CR43470, asRNA:CR43629, asRNA:CR43730, asRNA:CR43824, asRNA:CR43933, asRNA:CR43957, asRNA:CR43964, asRNA:CR44053, asRNA:CR44095, asRNA:CR44107, asRNA:CR44321, asRNA:CR44368, asRNA:CR44375, asRNA:CR44381, asRNA:CR44382, asRNA:CR44431, asRNA:CR44599, asRNA:CR44690,
asRNA:CR44703, asRNA:CR44793, asRNA:CR44807, asRNA:CR45008, asRNA:CR45009, asRNA:CR45131, asRNA:CR45142, asRNA:CR45210, asRNA:CR45264, asRNA:CR45479, asRNA:CR45481, asRNA:CR45611, asRNA:CR45714, asRNA:CR45789, asRNA:CR45806, asRNA:CR45868, asRNA:CR45873, asRNA:CR45874, asRNA:CR45895, asRNA:CR45912, asRNA:CR45925, asRNA:CR45928, asRNA:CR45929, asRNA:CR45960, asRNA:CR46029,
asRNA:CR46070, asRNA:CR46071, asRNA:CR46082, asRNA:CR46093, ast, asun, Asx, Atac1, Atac3, Atat, ATbp, Ate1, Atf6, Atg13, Atg14, Atg3, Atg4b, Atg5, Atg9, atl, atms, Atox1, ATP8A, ATP8B, Atpalpha,
ATPsynC, ATPsynCF6, ATPsynD, ATPsynF, ATPsyngamma, AttD, Atu, aurA, aus, aux, ave, awd, az2, B4, B52, bab2, babo, Bacc, Bap170, Bap55, Bap60, bark, barr, bbc, BBIP1,
BBS1, bbx, bc10, BCAS2, Bcat, bcd, BckdhA, BckdhB, bcn92, bdg, Bdp1, bdwf, be, beag, beg, Bet1, Bet3, Bet5, beta'COP, beta-PheRS, beta4GalNAcTA, beta4GalNAcTB, beta4GalT7, betaggt-I, betaGlu,
betaTub56D, Bgb, bgcn, bi, bigmax, Bin1, bin3, bip1, bisc, Blm, Blos1, Blos2, Blos4, blot, blow, blp, blw, Bmcp, bocks, BOD1, bol, bonsai, bora, BORCS6, BORCS7,
borr, botv, bowl, Br140, Brca2, Brd7-9, Brd8, Bre1, brk, brm, brn, Bro, Brr2, bru3, Bruce, bs, bsf, bsk, BthD, btsz, Bub1, BubR1, bug, Bug22, Bulli,
bun, bur, bves, bwa, Bx, Bx42, by, bys, c11.1, c12.1, c12.2, C3G, Ca-alpha1T, CaBP1, cactin, CadN, Cadps, Caf1-105, Caf1-180, Caf1-55, cag, CAH2, CAH3, cal1, CalpA,
CalpB, CalpC, Calr, Cals, caly, Cam, CaMKII, Camp, cana, CanB, Cap-G, Caper, caps, casp, cathD, caz, cbc, Cbp20, Cbs, Ccdc114, Ccdc85, CCHa1-R, Ccm3, CCT6, CCT8,
Ccz1, CD98hc, CDase, Cdc16, Cdc27, Cdc37, Cdc42, Cdc45, Cdc5, Cdc50, Cdc6, Cdc7, cdi, Cdk2, CDK2AP1, Cdk9, Cds, Ced-12, CenB1A, CenG1A, Cep135, Cep164, Cep97, Cerk, cerv,
Cfp1, CG10011, CG10026, CG10038, CG10062, CG10073, CG10077, CG10139, CG10147, CG10151, CG10165, CG10171, CG10177, CG10194, CG10195, CG10214, CG10222, CG1024, CG10254, CG10265, CG10274, CG10286, CG10307, CG10332, CG10333,
CG10336, CG10340, CG10341, CG10343, CG10353, CG10375, CG10376, CG10418, CG10428, CG10431, CG10433, CG10435, CG10444, CG10445, CG10462, CG10470, CG10492, CG10494, CG10512, CG10516, CG10527, CG10550, CG10560, CG10561, CG10565,
CG10576, CG10581, CG10584, CG10600, CG10602, CG10616, CG10628, CG10631, CG10638, CG10646, CG10669, CG10674, CG10681, CG10734, CG1074, CG10802, CG10804, CG10877, CG10903, CG10904, CG1092, CG10927, CG10931, CG10947, CG10948,
CG10949, CG10958, CG10959, CG10973, CG10996, CG1103, CG11030, CG11035, CG1105, CG11110, CG11122, CG11123, CG11125, CG11127, CG11141, CG11151, CG1116, CG11164, CG11168, CG11170, CG11178, CG11180, CG11247, CG11248, CG11257,
CG11263, CG11307, CG11333, CG11334, CG11342, CG11360, CG11367, CG11374, CG11396, CG11398, CG11403, CG11409, CG11413, CG11436, CG11444, CG11454, CG11456, CG11523, CG11537, CG11560, CG11583, CG11586, CG11596, CG11597, CG11608,
CG11617, CG11638, CG11655, CG11658, CG11674, CG11679, CG11695, CG11700, CG11714, CG1172, CG11722, CG11723, CG11755, CG11756, CG11777, CG11788, CG11807, CG11808, CG11815, CG11825, CG11839, CG11882, CG11885, CG11893, CG11902,
CG11920, CG11961, CG11964, CG11970, CG11980, CG11983, CG12010, CG12012, CG12024, CG12025, CG12054, CG12075, CG12081, CG12096, CG12099, CG12104, CG12118, CG12121, CG12128, CG12134, CG12155, CG12171, CG12182, CG12219, CG12224,
CG12237, CG12241, CG12259, CG1227, CG12299, CG12301, CG12320, CG1233, CG12341, CG1236, CG12379, CG1239, CG12391, CG12398, CG12446, CG12541, CG12608, CG12617, CG1265, CG12659, CG12698, CG12728, CG12730, CG12744, CG12746,
CG12783, CG12818, CG12824, CG12848, CG12849, CG12851, CG12868, CG12877, CG12883, CG12895, CG12929, CG12942, CG12945, CG12974, CG13014, CG13016, CG13018, CG13045, CG1307, CG13078, CG13084, CG13086, CG13088, CG1309, CG13096,
CG13123, CG13148, CG1316, CG1317, CG13170, CG13175, CG13177, CG13192, CG13197, CG13204, CG13218, CG13220, CG13227, CG13252, CG13319, CG13326, CG13334, CG13344, CG13364, CG13373, CG13380, CG13384, CG13390, CG13392, CG13430,
CG1344, CG13484, CG13501, CG13531, CG13559, CG13585, CG13599, CG13603, CG13609, CG13623, CG13630, CG13631, CG13654, CG13658, CG13667, CG13671, CG13689, CG13690, CG13692, CG13698, CG13707, CG13720, CG13748, CG13771, CG13775,
CG13807, CG13810, CG13850, CG13876, CG13887, CG13893, CG13896, CG13901, CG13907, CG13917, CG13926, CG13949, CG13954, CG13982, CG13994, CG14074, CG14079, CG14085, CG14100, CG14102, CG14104, CG14120, CG14135, CG14160, CG14174,
CG1418, CG14182, CG14207, CG14210, CG14220, CG14230, CG14232, CG14244, CG14252, CG14253, CG14286, CG14309, CG14312, CG14322, CG14339, CG14341, CG14352, CG14408, CG14410, CG14411, CG14414, CG14435, CG14443, CG14450, CG14464,
CG14480, CG14491, CG14492, CG14543, CG14561, CG14562, CG14606, CG14609, CG14610, CG14621, CG14629, CG14630, CG14635, CG14641, CG14645, CG14646, CG14647, CG14657, CG14667, CG14671, CG14676, CG14683, CG14695, CG14710, CG14711,
CG14712, CG14722, CG14762, CG14764, CG14767, CG14770, CG14777, CG14778, CG14795, CG14803, CG14805, CG14817, CG14818, CG14855, CG14857, CG14860, CG14864, CG14868, CG14882, CG14883, CG14893, CG14907, CG14957, CG14966, CG14969,
CG14971, CG14990, CG14995, CG15011, CG15012, CG15019, CG15025, CG15042, CG15047, CG15073, CG15082, CG15083, CG15084, CG15097, CG15098, CG15099, CG15111, CG15117, CG15118, CG15120, CG1513, CG15141, CG15160, CG15208, CG15213,
CG1529, CG15308, CG15347, CG15356, CG15362, CG15390, CG1542, CG15432, CG1544, CG15443, CG15456, CG15465, CG15484, CG15514, CG15517, CG15528, CG15533, CG15535, CG15536, CG15561, CG15643, CG15653, CG15706, CG1571, CG15715,
CG15717, CG15771, CG15812, CG15814, CG1582, CG15877, CG15891, CG15892, CG15908, CG15922, CG15930, CG1598, CG1602, CG1603, CG1607, CG1628, CG1632, CG1635, CG1648, CG1662, CG1663, CG16700, CG1671, CG16711, CG16717,
CG1677, CG16787, CG16790, CG16812, CG16865, CG16888, CG16896, CG16903, CG16935, CG16953, CG16972, CG16986, CG16989, CG17019, CG17059, CG17068, CG17078, CG17127, CG17129, CG17163, CG17168, CG17186, CG17187, CG17202, CG17207,
CG17219, CG17224, CG17230, CG17233, CG17249, CG17260, CG17261, CG17264, CG17266, CG17271, CG17292, CG17294, CG17327, CG17328, CG1738, CG17490, CG1750, CG17508, CG17544, CG17562, CG17568, CG17574, CG17597, CG17598, CG17600,
CG17612, CG17625, CG1764, CG17681, CG17683, CG17746, CG17754, CG17760, CG17768, CG17776, CG17806, CG17834, CG17841, CG1792, CG17928, CG17985, CG18004, CG18011, CG18048, CG18094, CG18170, CG18178, CG18213, CG1824, CG18259,
CG1840, CG18418, CG18428, CG1847, CG18508, CG18596, CG18731, CG18749, CG18764, CG18809, CG1896, CG1907, CG1910, CG1946, CG1951, CG1965, CG1971, CG1998, CG2003, CG2006, CG2017, CG2059, CG2065, CG2076, CG2082,
CG2100, CG2147, CG2162, CG2217, CG2218, CG2224, CG2225, CG2246, CG2310, CG2321, CG2444, CG2493, CG2608, CG2656, CG2685, CG2694, CG2698, CG2701, CG2747, CG2765, CG2767, CG2790, CG2794, CG2811, CG2818,
CG2852, CG2887, CG2889, CG2906, CG2915, CG2921, CG2924, CG2926, CG2930, CG2931, CG2961, CG2972, CG30001, CG30010, CG30015, CG30020, CG30091, CG30096, CG30099, CG30100, CG30103, CG30105, CG30109, CG30120, CG30159,
CG3021, CG30289, CG30291, CG3032, CG30324, CG30349, CG30377, CG3038, CG30392, CG30394, CG3040, CG30414, CG30491, CG30496, CG3065, CG3071, CG3085, CG31021, CG31041, CG31064, CG31098, CG31100, CG31111, CG31125, CG31126,
CG31145, CG31156, CG31195, CG31223, CG31229, CG31272, CG31278, CG31301, CG31323, CG31342, CG31344, CG31388, CG31407, CG31441, CG31457, CG31460, CG31516, CG31522, CG31626, CG3163, CG31633, CG31637, CG31638, CG31643, CG3165,
CG31650, CG31674, CG31689, CG31710, CG31715, CG31717, CG31751, CG31759, CG3176, CG31778, CG31798, CG31800, CG31807, CG3184, CG31867, CG31898, CG31908, CG31922, CG31955, CG31957, CG31974, CG3198, CG31998, CG32022, CG32075,
CG32095, CG32104, CG32112, CG32115, CG32176, CG32195, CG32198, CG32221, CG32237, CG32240, CG3225, CG3226, CG32262, CG32264, CG32278, CG32280, CG32281, CG32301, CG32344, CG32407, CG32409, CG32425, CG32436, CG32440, CG32448,
CG32452, CG32473, CG32485, CG32486, CG32512, CG32533, CG32547, CG32554, CG32573, CG32576, CG32579, CG32625, CG32638, CG32647, CG32679, CG32708, CG32720, CG32756, CG32767, CG3281, CG32813, CG32814, CG32817, CG32856, CG33017,
CG3308, CG33090, CG33095, CG33096, CG33107, CG33108, CG33111, CG33116, CG33137, CG33144, CG33155, CG33158, CG33172, CG33203, CG33223, CG33228, CG33272, CG33331, CG33332, CG33346, CG3335, CG33453, CG33465, CG33493, CG33494,
CG33500, CG33523, CG33642, CG33672, CG33679, CG33695, CG33722, CG33791, CG33792, CG33914, CG33932, CG33941, CG33964, CG33981, CG33995, CG34001, CG34005, CG34033, CG34054, CG3407, CG34117, CG34125, CG34136, CG34140, CG34149,
CG34159, CG34163, CG34164, CG34183, CG34193, CG34195, CG34198, CG3420, CG34200, CG34203, CG34213, CG34228, CG34229, CG34244, CG34253, CG34290, CG34299, CG3430, CG34300, CG34308, CG34310, CG34315, CG34330, CG3434, CG34345,
CG34348, CG34355, CG3436, CG34404, CG34408, CG34423, CG34437, CG34451, CG34459, CG3500, CG3527, CG3529, CG3534, CG3548, CG3552, CG3556, CG3558, CG3587, CG3594, CG3603, CG3609, CG3610, CG3618, CG3626, CG3632,
CG3634, CG3638, CG3651, CG3652, CG3662, CG3663, CG3698, CG3702, CG3704, CG3719, CG3732, CG3735, CG3748, CG3792, CG3803, CG3815, CG3847, CG3857, CG3860, CG3862, CG3894, CG3907, CG3909, CG3918, CG4009,
CG40228, CG4041, CG4074, CG4098, CG41099, CG41128, CG4119, CG4174, CG4186, CG4199, CG42232, CG42233, CG42238, CG42239, CG42258, CG42260, CG42271, CG42306, CG42307, CG42324, CG42340, CG42360, CG42361, CG42362, CG42363,
CG42365, CG42372, CG42379, CG4238, CG42380, CG42381, CG42382, CG42391, CG42394, CG42455, CG42488, CG42512, CG42516, CG42535, CG42542, CG42553, CG42554, CG42557, CG42558, CG42568, CG4259, CG42613, CG42637, CG42663, CG42674,
CG42676, CG4269, CG42694, CG42697, CG42709, CG42711, CG42724, CG42726, CG42727, CG42740, CG42788, CG42806, CG4281, CG42813, CG42819, CG4282, CG42837, CG42846, CG4287, CG4291, CG4293, CG4294, CG43072, CG43125, CG43138,
CG43155, CG4318, CG43190, CG43191, CG43273, CG43293, CG4332, CG43346, CG43367, CG4338, CG43402, CG4360, CG43630, CG43658, CG43736, CG4377, CG43783, CG43844, CG43886, CG4390, CG44000, CG44001, CG4404, CG44040, CG44044,
CG44194, CG4424, CG44242, CG44438, CG4455, CG4456, CG4476, CG44774, CG44836, CG44838, CG4502, CG45060, CG45063, CG45069, CG45080, CG45085, CG45089, CG45100, CG45101, CG4511, CG4537, CG45428, CG4553, CG4554, CG4592,
CG4593, CG4594, CG4596, CG4598, CG4610, CG4611, CG4612, CG4619, CG4622, CG4627, CG46280, CG46281, CG4630, CG46303, CG46310, CG46319, CG46321, CG4658, CG4676, CG4678, CG4686, CG4707, CG4730, CG4733, CG4743,
CG4751, CG4752, CG4789, CG4806, CG4835, CG4839, CG4853, CG4854, CG4860, CG4866, CG4880, CG4887, CG4896, CG4927, CG4949, CG4951, CG4968, CG4972, CG4975, CG4984, CG4991, CG5003, CG5004, CG5021, CG5026,
CG5033, CG5039, CG5087, CG5114, CG5116, CG5126, CG5131, CG5149, CG5167, CG5188, CG5191, CG5196, CG5214, CG5235, CG5245, CG5262, CG5273, CG5274, CG5276, CG5281, CG5292, CG5323, CG5327, CG5339, CG5359,
CG5382, CG5455, CG5478, CG5498, CG5500, CG5504, CG5510, CG5516, CG5521, CG5535, CG5541, CG5543, CG5554, CG5555, CG5569, CG5592, CG5641, CG5653, CG5674, CG5715, CG5721, CG5726, CG5742, CG5746, CG5767,
CG5776, CG5787, CG5800, CG5805, CG5808, CG5815, CG5846, CG5861, CG5877, CG5880, CG5885, CG5902, CG5916, CG5934, CG5938, CG5946, CG5953, CG5961, CG5973, CG5986, CG5989, CG6000, CG6005, CG6028, CG6040,
CG6066, CG6073, CG6106, CG6142, CG6153, CG6171, CG6180, CG6195, CG6204, CG6230, CG6231, CG6236, CG6254, CG6276, CG6282, CG6287, CG6294, CG6299, CG6310, CG6321, CG6325, CG6340, CG6345, CG6418, CG6420,
CG6421, CG6425, CG6426, CG6428, CG6429, CG6443, CG6454, CG6465, CG6470, CG6479, CG6511, CG6550, CG6565, CG6567, CG6569, CG6583, CG6621, CG6650, CG6656, CG6659, CG6664, CG6674, CG6685, CG6686, CG6689,
CG6695, CG6707, CG6709, CG6712, CG6724, CG6729, CG6761, CG6766, CG6769, CG6785, CG6788, CG6813, CG6833, CG6843, CG6845, CG6870, CG6878, CG6885, CG6908, CG6928, CG6937, CG6961, CG6983, CG7006, CG7011,
CG7029, CG7044, CG7054, CG7065, CG7071, CG7099, CG7101, CG7115, CG7133, CG7137, CG7148, CG7166, CG7168, CG7182, CG7183, CG7194, CG7208, CG7218, CG7220, CG7222, CG7227, CG7231, CG7246, CG7255, CG7275,
CG7326, CG7332, CG7341, CG7352, CG7369, CG7370, CG7376, CG7379, CG7386, CG7394, CG7457, CG7458, CG7460, CG7488, CG7518, CG7523, CG7536, CG7544, CG7546, CG7550, CG7564, CG7565, CG7600, CG7601, CG7646,
CG7650, CG7656, CG7692, CG7706, CG7707, CG7728, CG7730, CG7741, CG7744, CG7745, CG7747, CG7755, CG7772, CG7785, CG7789, CG7800, CG7806, CG7810, CG7824, CG7840, CG7872, CG7878, CG7881, CG7889, CG7900,
CG7903, CG7906, CG7943, CG7945, CG7950, CG7970, CG7987, CG7988, CG7997, CG8001, CG8010, CG8026, CG8032, CG8036, CG8043, CG8064, CG8066, CG8067, CG8089, CG8093, CG8097, CG8112, CG8132, CG8135, CG8142,
CG8152, CG8159, CG8173, CG8176, CG8187, CG8188, CG8206, CG8209, CG8230, CG8237, CG8249, CG8272, CG8289, CG8298, CG8306, CG8312, CG8314, CG8319, CG8321, CG8326, CG8360, CG8366, CG8372, CG8388, CG8389,
CG8401, CG8405, CG8414, CG8420, CG8435, CG8460, CG8461, CG8475, CG8478, CG8490, CG8507, CG8520, CG8526, CG8545, CG8569, CG8578, CG8611, CG8613, CG8617, CG8620, CG8635, CG8642, CG8673, CG8726, CG8765,
CG8777, CG8778, CG8785, CG8814, CG8818, CG8833, CG8834, CG8837, CG8841, CG8852, CG8858, CG8861, CG8891, CG8915, CG8924, CG8927, CG8929, CG8944, CG8950, CG8993, CG9004, CG9008, CG9062, CG9067, CG9068,
CG9114, CG9117, CG9132, CG9135, CG9147, CG9154, CG9175, CG9213, CG9215, CG9231, CG9240, CG9300, CG9302, CG9328, CG9330, CG9331, CG9344, CG9346, CG9356, CG9360, CG9380, CG9386, CG9393, CG9410, CG9426,
CG9427, CG9467, CG9485, CG9500, CG9515, CG9525, CG9536, CG9577, CG9609, CG9626, CG9630, CG9636, CG9641, CG9643, CG9674, CG9705, CG9706, CG9727, CG9775, CG9776, CG9795, CG9799, CG9853, CG9855, CG9902,
CG9915, CG9917, CG9933, CG9948, CG9951, CG9986, CG9988, Charon, chas, Chc, Chd64, CheB93a, CheB93b, Chi, chic, chif, CHKov1, ChLD3, chm, Chmp1, CHMP2B, chn, Chrac-16, Chro, Cht2,
Cht4, Cht8, ci, CIA30, Ciao1, CIAPIN1, cid, cin, Cip4, Cirl, Cisd2, Ciz1, ck, CkIalpha, CkIIalpha, CkIIalpha-i1, Cks30A, Cks85A, Clamp, Claspin, Clc, ClC-a, ClC-b, ClC-c, CLIP-190,
Clp, ClpP, CLS, clu, cm, cmet, cN-IIIB, Cnb, cnc, Cnep1r2, Cnot4, Cnx99A, Coa7, Coa8, Cog1, Cog3, Cog7, coil, colt, Con, cona, Cont, conv, Coprox, Coq2,
Coq3, Coq4, Coq6, Coq9, cora, Corin, corn, corolla, corto, Cox11, Cox17, COX5B, COX6B, COX7A, COX7B, Cp190, cpa, cpb, Cpes, Cph, Cpr67Fb, Cpsf100, Cpsf73, cpx, CR10991,
CR14033, CR14117, CR15821, CR18166, CR18217, CR18275, CR33013, CR33221, CR33222, CR40190, CR42838, CR43142, CR43158, CR43240, CR43727, CR44003, Crag, crb, CrebB, CREG, Creld, CRIF, Crk, CRMP, crn,
croc, crok, CROT, crp, Cse1, Csk, CSN1b, CSN3, CSN4, CSN5, CSN6, CSN7, Csp, CstF64, csul, Ctf4, Cth, Ctns, Ctr1B, Ctr9, ctrip, CtsB, CtsL4, Ctu1, Ctu2,
cu, Cul3, Cul4, Cul6, cup, cv, cwo, CycA, CycB, CycC, CycD, CycT, Cyfip, Cyp1, Cyp317a1, cyp33, Cyp40, Cyp4d14, Cyp4d2, Cyp4e2, Cyp6a14, Cyp6a17, Cyp6a2, Cyp6a20, Cyp6a22,
Cyp6a23, Cyp6a8, Cyp6a9, Cyp6d4, Cyp6u1, Cyp6v1, Cyp6w1, Cyp9f2, Cyp9f3, CysRS, cyst, Cyt-b5-r, Cyt-c-p, D1, D19A, D19B, D2hgdh, DAAM, Daao1, dachs, Dad1, daed, dally, dan, dap,
Dap160, daw, Dbct, Dbp80, DCAF12, Dci, Dcp-1, DCTN1-p150, DCTN2-p50, DCTN4-p62, Ddx1, Ddx56, Deaf1, defl, del, deltaCOP, DENR, Der-2, Dera, Desat1, Det, Dfd, Dgat2, dgo, Dgp-1,
dgt1, dgt2, dgt5, dgt6, Dh31-R, Dh44, Dh44-R2, Dhc36C, dhd, Dhdds, Dhfr, DhpD, Dhpr, Dhps, Dhrs4, Diap2, Dic1, didum, Diedel, Dim1, Dip-C, DIP-epsilon, DIP2, Dis3, disco,
disco-r, disp, Dlip1, Dlip2, Dlip3, Dlish, dlp, dmpd, dmrt93B, dmt, DnaJ-1, DnaJ-60, DnaJ-H, DNAlig4, dnc, dnk, dnt, Doa, dock, dod, Dok, Dolk, dom, Dp, dpa,
Dpck, Dph1, Dph2, Dph3, Dph4, Dph5, Dpm3, dpp, DppIII, dpr14, dpr2, Drak, Drat, dre4, Drep2, Drep4, Drice, drk, Droj2, Dronc, drongo, Drp1, Drsl6, dsd, dsx,
Dtwd2, DUBAI, dup, Dus3, Dus4, dUTPase, dve, dwg, dx, Dyrk2, Dyrk3, Dys, e(r), E(spl)m2-BFM, e(y)2, e(y)2b, e(y)3, E(z), E2f2, E5, ea, Eaf, Eaf6, ear, east,
Eb1, ebd1, ebo, eco, EcR, ECSIT, Edem1, Edg84A, edl, EDTP, eEF1alpha1, eEF1beta, eEF1gamma, eEF2, Egfr, Egfrap, egg, Eglp1, Eglp4, egr, Ehbp1, eIF2alpha, eIF2Bbeta, eIF2Bdelta, eIF2Bepsilon,
eIF2Bgamma, eIF3a, eIF3b, eIF3c, eIF3f1, eIF3h, eIF3j, eIF3k, eIF4E6, eIF4EHP, eIF4G2, eIF6, Eip63E, Eip74EF, Eip75B, Elba2, elgi, EloB, Elp1, Elp2, Elp3, Elp4, Elys, ema, emb,
EMC2A, EMC2B, EMC4, EMC8-9, en, enc, EndoB, EndoG, EndoGI, endos, ENGase, enok, Enoph, Ent1, Eogt, Epg5, Epp, epsilonCOP, Ercc1, eRF1, eRF3, ERp44, ERp60, Es2, esc,
escl, esn, et, Etfb, Ets21C, Ets96B, Ets97D, ewg, ex, Exd2, Exo70, Exo84, ey, eyg, Faa, fab1, Faf2, Fak, FAM21, Fam92, FANCI, Fancl, Fancm, Fas1, Fas2,
fax, FBgn0004364, FBgn0010812, FBgn0014002, FBgn0021818, FBgn0022772, FBgn0025687, FBgn0026370, FBgn0027885, FBgn0029899, FBgn0030294, FBgn0031821, FBgn0032906, FBgn0033465, FBgn0035707, FBgn0036660, FBgn0037010, FBgn0037645, FBgn0037744, FBgn0038421, FBgn0038639, FBgn0039177, FBgn0039450, FBgn0039959, FBgn0040237,
FBgn0051713, FBgn0052226, FBgn0058178, FBgn0083984, FBgn0086047, FBgn0259700, FBgn0259979, FBgn0260388, FBgn0260441, FBgn0261014, FBgn0261353, FBgn0261381, FBgn0262511, FBgn0263039, FBgn0263740, FBgn0263755, FBgn0264740, FBgn0264741, FBgn0264751, FBgn0265189, FBgn0265190, FBgn0265193, FBgn0265434, FBgn0265625, FBgn0266421
